Organism: Homo sapiens
Source: Enrichr library Orphanet Augmented 2021
Set type: genes associated with a disease
Resource: http://www.orphadata.org/

Genes (101):
BDH1, GATM, MPPED1, ATP2B2, DCAF11, RAB11FIP4, ADAM22, ACADSB, SLC25A42, IL17RB, KIAA1958, KLHL32, RAB3IP, SIRT5, NADK2, GPLD1, PDIK1L, KCNJ11, SLC38A3, PAIP2B, ANKRD46, ZBTB44, PACSIN1, LONRF2, ZDHHC11B,
ALDH1L1, CPEB3, STRBP, ALDH5A1, EPHX2, WNK2, COQ8A, AQP4, PHF10, SRCIN1, RAP1GAP, DTX1, TCP10L, CNNM3, NUP210, STOX1, SLAIN1, AMIGO1, ACADM, ACSL6, MTMR4, TARBP1, CHDH, MGAT3, BCL7A,
CYFIP2, AKAP1, GPD1, PEX1, RMND5A, MCF2L, DSCAML1, ABAT, SLC6A1, TAPT1, BSN, DENND11, TLCD4, PREPL, ALDH6A1, NAPEPLD, ARPP21, SLC27A2, PAN2, PIK3C2B, PPM1L, PEBP1, PPP1R1A, MAPT, ATP8A1,
RALGPS1, DHTKD1, FAM184A, GKAP1, TF, GLS2, SOWAHA, PCMTD2, MSI2, HLF, TM7SF2, KCNH2, CASTOR3P, CLYBL, NDRG2, TPPP, NUDT3, CIPC, HOOK1, ATPAF1, EMID1, ZSWIM5, LDLRAD4, DIS3L, TPD52,
EPM2A

Gene list: Succinic semialdehyde dehydrogenase deficiency ORPHA:22
